Organism: Mus musculus
Source: miEAA, miRWalk GO mature

microRNAs (25):
mmu-miR-136-5p, mmu-miR-758-3p, mmu-miR-362-5p, mmu-miR-451a, mmu-miR-24-3p, mmu-miR-340-5p, mmu-miR-190a-5p, mmu-miR-9-5p, mmu-miR-223-3p, mmu-miR-297a-5p, mmu-miR-19b-3p, mmu-let-7b-5p, mmu-miR-324-3p, mmu-miR-124-3p, mmu-miR-7b-5p, mmu-miR-17-5p, mmu-miR-26a-5p, mmu-miR-301b-3p, mmu-miR-425-5p, mmu-miR-15a-5p, mmu-miR-181a-5p, mmu-miR-149-5p, mmu-miR-541-5p, mmu-miR-34b-5p, mmu-miR-30e-5p

microRNA set: GO0070588 calcium ion transmembrane transport
